urethral obstruction
Caenorhabditis elegans, Alliance of Genome Resources disease annotations

Partial or complete blockage in any part of the URETHRA that can lead to difficulty or inability to empty the URINARY BLADDER. It is characterized by an enlarged, often damaged, bladder with frequent urges to void.

Identifier: DOID:12577
Synonyms: obstruction of urethra; urethral obstructions
Parent terms: is a urinary tract obstruction; is a urethral disease
Child terms with annotated genes: bladder neck obstruction (8)
Evidence codes: IEA electronic annotation

Associated genes (3):
- mpk-1 (Mitogen-activated protein kinase mpk-1): marker via orthology, IEA based on Mapk1 (Rno)
- cyp-29A4 (Cytochrome P450): implicated via orthology, IEA based on CYP19A1 (Hsa)
- bnc-1 (Basonuclin zinc finger protein homolog): implicated via orthology, IEA based on BNC2 (Hsa)

Further genes annotated to more specific terms (7):
dop-4, hif-1, ser-1, ser-5, sod-2, sod-3, zmp-6
